# centrosome

Organism: Caenorhabditis elegans
Source: Gene Ontology annotations
Aspect: cellular component
Evidence codes: IBA biological aspect of ancestor; IDA direct assay; IEA electronic annotation; IPI physical interaction; ISS sequence or structural similarity; NAS non-traceable author statement

A structure comprised of a core structure (in most organisms, a pair of centrioles) and peripheral material from which a microtubule-based structure, such as a spindle apparatus, is organized. Centrosomes occur close to the nucleus during interphase in many eukaryotic cells, though in animal cells it changes continually during the cell-division cycle.

Genes annotated directly (47):
- air-1 (Aurora kinase): is active in, IBA | located in, IDA PMID:21572421
- cdc-14 (Tyrosine-protein phosphatase cdc-14): is active in, IBA | located in, IDA PMID:15247923; IEA
- cdc-42 (Cell division control protein 42 homolog): located in, IDA PMID:16996049
- che-10 (Rootletin): located in, ISS
- cls-2 (Protein CLASP-2;TOG domain-containing protein): located in, IDA PMID:15854912; IDA PMID:22613359; IEA
- cmd-1 (Calmodulin;EF-hand domain-containing protein): located in, IDA PMID:17716666
- dnc-1 (Dynactin subunit 1;Dynein associated protein domain-containing protein): located in, IDA PMID:17947426; IDA PMID:18187449; IDA PMID:9778526
- dnc-2 (putative dynactin subunit 2): is active in, IBA | located in, IDA PMID:19158384; IEA
- dyrb-1 (Dynein light chain roadblock): is active in, IBA | located in, IDA PMID:17908918; IEA
- ebp-1 (microtubule End Binding Protein): located in, IDA PMID:16580995
- ebp-2 (Calponin homology domain-containing protein): located in, IDA PMID:27689799
- evl-20 (ADP-ribosylation factor-like protein 2): located in, IDA PMID:12015966; IEA
- gtap-1 (Dynein heavy chain 7, axonemal): located in, IDA PMID:37313686; IEA
- gtap-2 (Gamma-Tubulin Associating Protein): located in, IDA PMID:37313686; IEA
- jtr-1 (Protein JTB): colocalizes with, IBA | located in, IEA
- kin-19 (Casein kinase I isoform alpha): located in, IDA PMID:15572126
- klp-7 (Kinesin-like protein): is active in, IBA | located in, IDA PMID:17218259; IDA PMID:27689799
- let-92 (Serine/threonine-protein phosphatase 2A catalytic subunit): located in, IDA PMID:17218259; NAS PMID:23336080; IEA
- mbk-2 (Dual specificity tyrosine-phosphorylation-regulated kinase mbk-2): located in, IDA PMID:12967564
- mex-5 (Zinc finger protein mex-5): located in, IDA PMID:10882103
- oma-1 (CCCH-type zinc finger protein oma-1): located in, IDA PMID:12296824
- oma-2 (CCCH-type zinc finger protein oma-2): located in, IDA PMID:12296824; IEA
- paa-1 (putative serine/threonine-protein phosphatase PP2A regulatory subunit): located in, IDA PMID:17218259; IPI with spd-5 PMID:17218259; IDA PMID:23336080; NAS PMID:23336080; 1 more
- pals-37 (Protein containing ALS2cr12 (ALS2CR12) signature): is active in, IBA | located in, IEA
- pie-1 (Pharynx and intestine in excess protein 1): located in, IDA PMID:8751440; IEA
- pig-1 (Maternal embryonic leucine zipper kinase): located in, IDA (part of QL.p; part of QL) PMID:23267054; IEA
- plk-1 (Serine/threonine-protein kinase plk-1): is active in, IBA | located in, IDA PMID:10660671; IDA PMID:18199581; IEA
- plk-2 (Serine/threonine-protein kinase plk-2): is active in, IBA | located in, IEA
- pph-4.1 (Serine/threonine-protein phosphatase 4 catalytic subunit 1): located in, IDA (existence overlaps mitotic cell cycle) PMID:11896188; IEA
- ptr-25 (SSD domain-containing protein): located in, IDA PMID:11335932
- rack-1 (Small ribosomal subunit protein RACK1): located in, IDA PMID:19158384
- rga-3 (Rho-GAP domain-containing protein): located in, IDA PMID:17848508
- rsa-1 (Serine/threonine-protein phosphatase 2A regulatory subunit rsa-1): is active in, IBA | located in, IDA PMID:17218259; IDA PMID:23336080; NAS PMID:23336080; IEA
- rsa-2 (Regulator of spindle assembly protein 2): located in, IDA PMID:17218259; IEA
- sep-1 (Separin homolog sep-1): is active in, IBA | located in, IDA PMID:20116245; IDA (existence overlaps meiotic prophase I; existence overlaps diakinesis; existence overlaps meiotic anaphase I; existence overlaps meiotic anaphase II) PMID:23401519; IEA
- spd-2 (Spindle-defective protein 2): located in, IDA PMID:27689799; IEA
- spd-5 (Spindle-defective protein 5): is active in, IBA | located in, IDA PMID:12431374; IDA PMID:17218259; IDA PMID:25819561; IDA PMID:27689799; 1 more
- sys-1 (Beta-catenin homolog sys-1): located in, IDA PMID:17296929; IDA PMID:17567664; IDA PMID:35196020; IEA
- szy-20 (SUZ domain-containing protein;Suppressor of zyg-1 protein 20): located in, IDA PMID:19081077; IEA
- tac-1 (Transforming acid coiled-coil-containing protein 1): located in, IDA PMID:12956950; IDA PMID:12956952; IDA PMID:27689799; IEA
- tbg-1 (Tubulin gamma chain): is active in, IBA | located in, IDA PMID:11408582; IDA PMID:27689799; IEA
- tpxl-1 (TPX2 domain-containing protein): located in, IDA PMID:17218259; IDA PMID:21572421
- zen-4 (Kinesin-like protein): located in, IDA PMID:9693365
- zyg-1 (putative serine/threonine-protein kinase zyg-1): located in, IDA PMID:11371350; IDA PMID:17446307; IDA (existence overlaps mitotic cell cycle) PMID:22623721; IDA PMID:27689799; 1 more
- zyg-12 (Zygote defective protein 12): is active in, IBA | located in, IDA PMID:14697201; IEA
- zyg-8 (Serine/threonine-protein kinase zyg-8): located in, IDA PMID:11702948; IEA
- zyg-9 (Zygote defective protein 9): is active in, IBA | located in, IDA PMID:10085292; IDA PMID:12011109; IDA PMID:12956952; IDA PMID:9606208; 1 more

Genes annotated directly: is active in, IBA (22):
cal-4, bbs-1, cal-3, tnc-2, plk-3, ZK430.5, air-2, nud-2, noca-2, T09B4.4, zfyv-19, R08D7.5, ift-20, grdn-1, sas-6, F54A3.2, dli-1, cal-1, T04H1.5, cal-2, B0563.7, pat-10

Genes annotated directly: located in, IEA (21):
bbs-4, C54G6.2, cdk-1, ceph-41, dnc-4, flcn-1, lin-5, lis-1, lron-7, mei-1, pcaf-1, rab-11.1, rha-1, sas-4, smo-1, spot-1, tbc-19, toe-2, ubxn-2, ulp-4, xbx-1

Complexes and other annotated entities (3):
- Zyg-9/Tac-1 complex: located in, IDA PMID:12956952
- RSA centrosome-targeting complex: located in, IDA PMID:17218259
- PP2A-RSA-1 phosphatase complex: located in, NAS PMID:23336080

Further genes annotated to more specific terms (4):
bbs-5 car-1 top-1 wdr-62

Identifier: GO:0005813
Parent terms: is a microtubule organizing center
Child terms with annotated genes: pericentriolar material (5); spindle pole centrosome (5); centriolar satellite (2)
